# OVCA420

Organism: Homo sapiens
Source: Harmonizome dataset COSMIC Cell Line Gene Mutation Profiles
Set type: cell line
Association: gene-cell line associations by mutation of gene in cell line
Measurement: gene mutation by data aggregation

Human epithelial ovarian cancer cell line. (BRENDA Tissue and Enzyme Source Ontology, BTO_0002563)

Genes (484):
ABCA8, ACTR8, ADAMTS19, ADAMTS3, ADAMTS5, ADAMTS9, ADGRE1, ADGRV1, ADNP, ADNP2, AGRN, AHSP, AKAP3, ALMS1, ALPK2, ANK1, ANKAR, ANKRD62, AOC3, APIP, APOB, ARAF, ARHGAP23, ARHGAP44, ARID2,
ARID3B, ASXL3, ATAD2, ATG4D, ATP11B, ATP11C, ATXN3, AUTS2, AVL9, BCAP31, BCR, BPIFA1, BTNL3, C1RL, C2CD2, CACNA2D4, CALD1, CAMSAP1, CANT1, CAPG, CBLC, CC2D2A, CCDC47, CCDC66, CCL4,
CCNC, CCNJL, CCNT2, CCR4, CCR8, CCZ1, CD300A, CDK12, CDK2, CECR2, CENPI, CEP164, CEP295, CES1, CHI3L2, CHIT1, CHRD, CLCN2, CLEC3A, CLK1, CLN3, CLRN1, CMIP, CMYA5, CNTN3,
COL16A1, COL20A1, COL28A1, COL6A2, COLGALT2, COLQ, CORO2B, CRBN, CREB5, CRNKL1, CRYBA2, CSDE1, CSMD1, CST8, CTSZ, CYP2B6, CYRIB, DCAF5, DCHS2, DDX12P, DEFB131A, DHX37, DIDO1, DKKL1, DMBT1,
DMPK, DMXL2, DNAAF4, DNAH12, DNAJC10, DNER, DNHD1, DNTT, DOCK4, DOP1A, DPP6, DPP8, DPYD, DRP2, DSPP, DTX2, DYNC2I1, DYSF, EBF3, EFCAB6, EGR3, EIF4B, EIF4ENIF1, ELOVL2, ETV5,
EVPL, EXPH5, FAM131A, FAM181A, FAM186B, FANCE, FAR2, FBXL18, FBXL20, FBXW10, FCGR2B, FERMT1, FGF21, FHIP1A, FKBP9, FLAD1, FLG, FMNL1, FMO3, FMR1, FOXD4L1, FREM2, FRMD7, GAK, GALNT13,
GALNT15, GAN, GANAB, GARRE1, GATAD2A, GBE1, GH1, GLG1, GLIS3, GLUL, GNB2, GNPAT, GPAA1, GPATCH8, GPR146, GPR148, GPR45, GRB10, GRIA4, GRID2IP, GRIN2A, GSPT1, GUCY1A2, HCN1, HELZ,
HMCN1, HOOK1, HS6ST2, HSD17B12, HTATSF1, HTR2A, HYDIN, IFT57, IGF1R, IGSF3, IGSF9B, IL10RA, INTS11, INTS4, IQUB, ITGB1, ITPR1, JAKMIP1, JCAD, JUP, KCNH1, KCNH5, KDM5C, KDM7A, KEAP1,
KHK, KIAA1586, KIAA1671, KIF13A, KIF16B, KIF23, KIF7, KIR2DL1, KIR3DL3, KLB, KLF7, KLRK1, KMT2C, KRT36, KRT8P11, KRTAP10-6, KRTAP16-1, KRTAP19-8, KRTAP5-4, LAMA1, LATS1, LCT, LGR6, LILRB5, LIMD1,
LRAT, LRIG1, LRP1B, LRP6, LRP8, LRRC19, LRRTM1, LY9, LZTR1, MACROH2A2, MAGEB3, MAGEB6, MAGEC1, MAN2B2, MAP3K9, MAP4, MAPT, MARVELD3, MBD6, MCOLN2, MED26, MED4, MKS1, MLC1, MMP16,
MMP21, MMP8, MRPS17, MSH2, MTA3, MTCL1, MUC12, MUC16, MUC17, MUC4, MUC6, MVP, MYBPC2, MYH9, MYLK3, MYO10, MYO1E, MYOM1, NACA, NAPSB, NBAS, NBEA, NBEAL1, NBPF10, NCR3,
NDST3, NIBAN3, NIT1, NOBOX, NOG, NOLC1, NPFFR2, NPHS1, NPIPB15, NPR2, NR3C2, NR4A3, NRG3, NUCB1, NUF2, NUMA1, NUP93, NUTM2D, NXF5, OBSCN, OGT, OLFM4, OPLAH, OR1J2, OR2D2,
OR4A15, OR5B12, OTOF, P3H1, PARK7, PARM1, PARP4, PAX7, PCBP4, PCDH17, PCDHGA1, PDE6A, PDGFRA, PDLIM3, PELP1, PEX11A, PHC1, PHF11, PHLDB2, PIF1, PIK3CD, PKN2, PKNOX2, PLEKHD1, PLG,
PLP2, PLPP2, POLG, POLL, POLR2M, PPARG, PPEF2, PRDM15, PRRC2B, PRRC2C, PSMD13, PSMF1, PTCHD3, PTPN13, PZP, QARS, RAD51AP1, RADIL, RALGDS, RBM26, RCBTB1, RDH13, RECQL5, RGL3, RGMA,
RGPD3, RGS5, RHOA, RHOV, RIPOR3, RIT1, ROS1, RP1, RPRD2, RPS20, RPS6KA6, RTTN, RUNDC3B, SAMD11, SAMD9, SBNO1, SCAF11, SCFD2, SCN11A, SCUBE3, SEMA5B, SERF1B, SERPINB4, SH3KBP1, SHANK1,
SHANK2, SIGLEC8, SIPA1L1, SLC10A3, SLC16A12, SLC17A6, SLC18A3, SLC22A13, SLC25A40, SLC25A51, SLC26A6, SLC46A1, SLC4A9, SLC6A5, SLC9B1, SLIT3, SMG1, SNTG2, SP7, SPANXD, SPATA20, SPATA31D1, SPATA31D4, SPEG, SPRED2,
SRGAP3, SRL, SRPX, STAB1, STAB2, STYXL1, SYNCRIP, SYNE1, TADA1, TAF7L, TAS1R3, TBC1D3C, TBC1D3H, TCAF2, TCTN1, TDG, TDRD12, TECTA, TENM4, TES, TFAP2D, THADA, TINF2, TMEM169, TMEM39B,
TMEM44, TMEM65, TMEM8B, TMEM92, TMPRSS13, TNFRSF14, TNFRSF1A, TNS2, TNS3, TOP2A, TP53, TPSG1, TRAPPC12, TRERF1, TRIM5, TTN, TUBA8, TUFM, TUT1, TXNDC2, UGT1A4, UNC13C, UQCC1, USP29, USP51,
USP9X, VN1R2, VSIG8, WDR47, WDR97, XRCC4, XRRA1, ZBTB47, ZC3H11A, ZCCHC10, ZFPM2, ZNF223, ZNF253, ZNF324, ZNF343, ZNF407, ZNF433, ZNF460, ZNF462, ZNF486, ZNF501, ZNF527, ZNF585B, ZNF614, ZNF621,
ZNF7, ZNF716, ZNF816, ZNF831, ZNF852, ZP4, ZSCAN5DP, ZSWIM2, ZSWIM6
